# negative regulation of secretion of lysosomal enzymes

Organism: Macaca mulatta
Source: Gene Ontology annotations
Aspect: biological process
Evidence codes: IEA electronic annotation

Any process that decreases the rate, frequency or extent of secretion of lysosomal enzymes, the controlled release of lysosomal enzymes by a cell.

Genes annotated directly (1):
- NR1H3 (nuclear receptor subfamily 1 group H member 3): involved in, IEA

Identifier: GO:0090341
Parent terms: is a negative regulation of protein secretion; is a regulation of secretion of lysosomal enzymes
Regulates: negatively regulates secretion of lysosomal enzymes
